nuclear type mitochondrial complex I deficiency 23
Homo sapiens, Rat Genome Database disease ontology annotations

A nuclear type mitochondrial complex I deficiency that has material basis in homozygous or compound heterozygous mutation in the NDUFA12 gene on chromosome 12q22.

Identifier: DOID:0112087
Synonyms: MC1DN23
Parent terms: is a autosomal recessive disease; is a nuclear type mitochondrial complex I deficiency
Evidence codes: IAGP association of genotype and phenotype

Genes annotated directly (1):
- NDUFA12 (NADH:ubiquinone oxidoreductase subunit A12): IAGP from ClinVar; IAGP from OMIM; IAGP from ClinVar PMID:21617257; 1 more
